neurohypophyseal diabetes insipidus
Mus musculus, Rat Genome Database disease ontology annotations

A central diabetes insipidus that is characterized by polyuria and polydipsia due to a deficiency in vasopressin synthesis and that has material basis in heterozygous mutation in the arginine vasopressin gene (AVP) on chromosome 20p13.

Identifier: DOID:12388
Synonyms: CDI; diabetes insipidus cranial type; Diabetes Insipidus, Neurohypophyseal Type; Diabetes Insipidus Primary Central; Diabetes Insipidus Secondary To Vasopressin Deficiency; Neurogenic Diabetes Insipidus
Parent terms: is a autosomal dominant disease; is a central diabetes insipidus; is a pancreas disease
Evidence codes: IAGP association of genotype and phenotype; ISO sequence orthology

Genes annotated directly (2):
- Avp (arginine vasopressin): IAGP from MouseDO; ISO from OMIM; ISO from ClinVar PMID:10085151; 3 more
- Magel2 (MAGE family member L2): ISO from ClinVar PMID:25473036
